Organism: Macaca mulatta
Source: Gene Ontology annotations
Aspect: biological process
Evidence codes: IEA electronic annotation

Genes annotated directly: involved in, IEA (8):
- DCAF13 (DDB1 and CUL4 associated factor 13)
- GHSR (growth hormone secretagogue receptor)
- LOC698056 (DDB1- and CUL4-associated factor 13)
- NDRG3 (NDRG family member 3)
- PARP2 (poly(ADP-ribose) polymerase 2)
- PTN (pleiotrophin)
- TPPP3 (tubulin polymerization promoting protein family member 3)
- VDR (vitamin D receptor)

GO term: decidualization
The cellular and vascular changes occurring in the endometrium of the pregnant uterus just after the onset of blastocyst implantation. This process involves the proliferation and differentiation of the fibroblast-like endometrial stromal cells into large, polyploid decidual cells that eventually form the maternal component of the placenta.
Identifier: GO:0046697
Synonyms: decidual cell reaction
Parent terms: is a developmental process involved in reproduction; is a tissue development; is a animal gross anatomical part developmental process; part of maternal placenta development
